microRNA set: CTC-444N24.11
Species: Homo sapiens
Database: miEAA, NPInter precursor

microRNAs (6):
hsa-mir-6838, hsa-mir-29c, hsa-mir-122, hsa-mir-32, hsa-mir-107, hsa-mir-206
